Organism: Homo sapiens
Source: Harmonizome dataset DisGeNET Gene-Phenotype Associations
Set type: phenotype
Association: gene-phenotype associations curated from genetic association studies
Measurement: genetic association by data aggregation from genome-wide association and other genetic association studies

Genes (7):
- CALCA (calcitonin related polypeptide alpha)
- CD36 (CD36 molecule (CD36 blood group))
- HIF1A (hypoxia inducible factor 1 subunit alpha)
- ITGB3 (integrin subunit beta 3)
- PTX3 (pentraxin 3)
- S100A12 (S100 calcium binding protein A12)
- THBD (thrombomodulin)

Gene set: Exercise-Induced Angina
Link: https://www.disgenet.org/browser/0/1/0/C0577698
